Organism: Homo sapiens
Source: miEAA, GO Annotations indirect mature

microRNAs (68):
- hsa-miR-5692a
- hsa-miR-518d-5p
- hsa-miR-6887-3p
- hsa-miR-5093
- hsa-miR-29b-3p
- hsa-miR-580-5p
- hsa-miR-23b-3p
- hsa-miR-519a-5p
- hsa-miR-5700
- hsa-miR-519b-5p
- hsa-miR-3679-3p
- hsa-miR-5582-3p
- hsa-miR-19b-3p
- hsa-miR-19a-3p
- hsa-miR-3616-5p
- hsa-miR-522-5p
- hsa-miR-523-5p
- hsa-miR-125b-5p
- hsa-miR-3658
- hsa-miR-526a-5p
- hsa-miR-24-3p
- hsa-miR-141-5p
- hsa-miR-21-5p
- hsa-miR-6826-3p
- hsa-miR-335-3p
- hsa-miR-6754-3p
- hsa-miR-3688-3p
- hsa-miR-4777-5p
- hsa-miR-4670-3p
- hsa-miR-4709-3p
- hsa-miR-586
- hsa-miR-4659a-3p
- hsa-miR-19a-5p
- hsa-miR-548am-3p
- hsa-miR-130a-5p
- hsa-miR-412-3p
- hsa-miR-548aq-3p
- hsa-miR-6837-3p
- hsa-miR-4667-3p
- hsa-miR-4659b-3p
- hsa-miR-548ae-3p
- hsa-miR-3185
- hsa-miR-573
- hsa-miR-4635
- hsa-miR-520g-5p
- hsa-miR-4729
- hsa-miR-548x-3p
- hsa-miR-505-3p
- hsa-miR-23a-3p
- hsa-miR-6795-3p
- hsa-miR-18a-5p
- hsa-miR-518e-5p
- hsa-miR-374a-5p
- hsa-miR-548ah-3p
- hsa-miR-520c-5p
- hsa-miR-29a-3p
- hsa-miR-23c
- hsa-let-7e-5p
- hsa-miR-518f-5p
- hsa-miR-125a-5p
- hsa-miR-26b-5p
- hsa-miR-548aj-3p
- hsa-miR-2278
- hsa-miR-6507-5p
- hsa-let-7a-5p
- hsa-miR-519c-5p
- hsa-miR-6875-3p
- hsa-miR-548j-3p

microRNA set: regulation of vascular wound healing (GO:0061043)
